Gene set: Vestibular Hypofunction
Species: Homo sapiens
Database: Harmonizome dataset DisGeNET Gene-Phenotype Associations
Description: Reduced functioning of the vestibular apparatus. (Human Phenotype Ontology, HP_0001756)
Link: https://www.disgenet.org/browser/0/1/0/C1848606
Set type: phenotype
Association: gene-phenotype associations curated from genetic association studies
Measurement: genetic association by data aggregation from genome-wide association and other genetic association studies

Genes (12):
- ARSG (arylsulfatase G)
- CDH23 (cadherin related 23)
- CEP78 (centrosomal protein 78)
- CIB2 (calcium and integrin binding family member 2)
- CLRN1 (clarin 1)
- HARS1 (histidyl-tRNA synthetase 1)
- MITF (melanocyte inducing transcription factor)
- MYO7A (myosin VIIA)
- PCDH15 (protocadherin related 15)
- TYR (tyrosinase)
- USH1C (USH1 protein network component harmonin)
- USH1G (USH1 protein network component sans)
